URM1 activating enzyme activity
Mus musculus, Gene Ontology annotations

Catalysis of the activation of the small ubiquitin-related modifier URM1, through the formation of an ATP-dependent high-energy thiolester bond.

Identifier: GO:0042292
Parent terms: is a ubiquitin-like modifier activating enzyme activity
Aspect: molecular function
Evidence codes: IBA biological aspect of ancestor; IEA electronic annotation; ISO sequence orthology; ISS sequence or structural similarity

Genes annotated directly (1):
- Mocs3 (molybdenum cofactor synthesis 3): enables, ISS; IBA; IEA; ISO
